hsa-miR-4747-3p
Homo sapiens, Harmonizome dataset TargetScan Predicted Nonconserved microRNA Targets

Link: http://www.targetscan.org/cgi-bin/targetscan/vert_70/targetscan.cgi?mirg=hsa-miR-4747-3p
Set type: microRNA
Association: target gene-microRNA associations predicted using nonconserved miRNA seed sequences
Measurement: association by computational motif search

Genes (168):
TSPYL6 MEAK7 ZNF362 UHRF1 ABCC10 NF1 MFSD2A MKX ACOX1 CDC6 COTL1 MUC5B SSBP4 GPSM1 GUCD1 PLA2G4E CARD10 MCPH1 SMARCD1 EHMT2 CCDC97 ESYT1 ESRP1 IRF1 ZNF568
PHETA2 ZNF346 MAP2K7 UVRAG GINS1 CLDN11 FBXO45 TOP3A RSPO1 DBF4B KLHL18 FITM1 GPR156 URB1 GRAP SMG1 GOLGA7B PNP MCAM FOXE1 DUSP15 JAKMIP3 PATJ RAB28 QSOX2
SEPTIN8 ZC3H12D KCNK15 ERG INTS10 SAV1 LIM2 ZNF559 TTC36 CEMIP2 PTP4A1 FRAS1 AP5B1 PDE7A AJAP1 PRR23C XRCC3 STX18 RELT TIMM29 LOC100533997 S100A3 CXCL12 TRAF4 SBNO1
FOLR1 MAGEA5P PPARGC1A PARS2 ELOVL7 TRIM39 C10orf53 DDX17 OTULINL VEPH1 LMLN RHOB ANKRD31 ANTXR1 ZKSCAN3 SOX15 DCLRE1B SMDT1 SLC29A3 EMC8 NR5A1 RBBP6 KCNJ13 PLAC8 INSYN2A
TERF1 FHIP1A LPAR4 SGPP1 PTPRT PDRG1 TYW1B VPS25 GCK OR6A2 XCR1 KLLN MTERF1 NUP98 CEND1 RNF128 PHGDH TBC1D22A MRFAP1 SEZ6L MFAP2 MED18 FAM194C PI15 ZBTB45
ETFRF1 RPP25L TSPAN6 CCDC17 SLC50A1 TMED5 A2ML1 GP1BB BATF2 MAPK13 CDH6 RAB3IL1 TRIM40 LBR RBM33 DOCK6 C6orf89 MPP3 MCEMP1 SP8 CRX CYP51A1 SSRP1 RBPJL SEC61A2
ARHGAP31 DCDC1 WDR4 TIGIT SZT2 HLX ITPRID2 AMOTL2 ADAT3 NUP133 UBTD1 FAXDC2 BAZ2B PRDM15 MTRF1L ADCK2 RAB11FIP4 CLCN7
